MAML2 (Homo sapiens): relations recorded in curated interaction databases

MAML2 interacts with BICD2 (BioGRID) [PMID 28718761]; CBY1 (BioGRID) [PMID 27173435]; CREB1 (BioGRID) [PMID 20936779, 32296183]; CREBBP (BioGRID/HPRD) [PMID 15961999]; CTBP1 (BioGRID) [PMID 27107012]; DIABLO (IntAct/BioGRID) [PMID 21988832]; EP300 (BioGRID) [PMID 15961999]; ESR1 (BioGRID) [PMID 31527615]; HDAC1 (BioGRID) [PMID 34709266]; KCTD3 (BioGRID) [PMID 27173435]; KDM1A (BioGRID) [PMID 34709266]; KIF13B (BioGRID) [PMID 27173435]; MAML1 (BioGRID) [PMID 12370315]; MAP3K1 (BioGRID) [PMID 18784253]; MB (BioGRID) [PMID 33961781]; MEIS1 (BioGRID) [PMID 20541704]; NEDD4 (IntAct/BioGRID) [PMID 35044719]; NOTCH1 (IntAct/BioGRID/HPRD) [PMID 12370315, 19995916, 20361945]; NOTCH2 (HPRD) [PMID 12370315, 19995916, 20361945]; NOTCH3 (HPRD) [PMID 12370315, 19995916, 20361945]; NOTCH4 (HPRD) [PMID 12370315, 19995916, 20361945]; PHF21A (BioGRID) [PMID 34709266]; PRNP (BioGRID) [PMID 36543142]; RBPJ (IntAct/BioGRID) [PMID 12370315, 19995916, 20361945]; SRPK2 (BioGRID) [PMID 26167880].
MAML2 interacts with SYNC (BioGRID) [PMID 33961781]; TBK1 (BioGRID) [PMID 33411856]; TFG (BioGRID) [PMID 33411856]; TRAF3 (BioGRID) [PMID 33411856]; VASP (BioGRID) [PMID 34079125]; VIRMA (BioGRID) [PMID 29507755]; WAC (BioGRID) [PMID 35831314]; XPO1 (BioGRID) [PMID 26673895]; YWHAB (BioGRID) [PMID 33961781, 35271311, 36931259]; YWHAE (BioGRID) [PMID 17979178, 35271311, 36931259]; YWHAG (BioGRID) [PMID 33961781, 35271311, 36931259]; YWHAH (BioGRID) [PMID 33961781, 35271311, 36931259]; YWHAQ (BioGRID) [PMID 33961781, 35271311, 36931259]; YWHAZ (BioGRID) [PMID 33961781, 35271311, 36931259].